Organism: Homo sapiens
Source: Enrichr library NCI-60 Cancer Cell Lines
Set type: genes highly expressed in a cancer cell line relative to other lines
Resource: http://biogps.org/downloads/

Genes (253):
ERGIC3, P2RX4, CTSV, SCAND1, CLDN9, MPZL2, STYK1, ADGRA3, SMAD3, GABRP, APLP2, IDS, UPK2, TMX2, RIT1, STK3, EPS8, BCL2L13, HTT, ALDH1A3, SPINT1, MAB21L4, SPP1, C10orf88, LAMA5,
ZNF592, MIR9-1HG, PKP2, RAB15, ENPP4, VGLL1, ALDH3A1, RAB11A, JPT2, CLEC7A, PSME4, HIPK3, DLGAP4, ELF3, ME1, TACSTD2, CKAP5, ALDH3A2, CDC42BPB, TTC9, ITGB6, RBM39, FOXJ2, IL33R, PYROXD1,
PLD1, CEP250, CTNND1, B4GALT4, FAM20B, TVP23B, LRP5, GFPT1, CLMN, BBOX1, CPNE1, CYP4F11, PEX13, LOC100129361, SLC16A5, TGM2, LTBR, TXNRD1, TRPC4AP, NEK2, PFKFB2, NCOA1, LHPP, ERGIC2, TMPRSS11E,
ZCCHC4, STRAP, RUSF1, CMAS, ERO1A, ERMP1, CAPN1, AZIN1, FAM193A, RALGAPB, ETNK1, PRKCH, MAP3K9, SLC20A2, MARCHF6, ST14, SOX13, TRAPPC12, CAST, FLII, PP14571, RAB25, CMTM6, SYNE2, PLAU,
ESRP1, HOOK2, KRT4, GJB3, LITAF, GOLPH3, EPCAM, TMED10, CALM1, EXPH5, AGR2, DHX35, EFHD1, CCDC91, MBOAT2, GULP1, GCLC, DDX47, ABHD4, ATF7IP, CENPA, PGAP6, ERG28, ADORA2B, EDC3,
CYP4F3, FZD7, OAT, FA2H, HEXIM1, TRPM4, GALNT3, NSD2, TYW1, WDFY3, PSMD11, TMEM248, LGALS8, GDE1, PSMA1, SUN1, PHF20, CHKA, PCDH7, NCOA6, TJP3, GABRG2, GORASP2, SLC35F6, CHD3,
F11R, SRPRA, TSPAN1, DHRS7B, TPI1, MRFAP1L1, COPB1, KATNBL1, SNRPA1, EIF5, ADAM17, TACC3, STAG3L4, GPATCH2L, DPY19L4, B3GALT4, GOLPH3L, PACSIN3, LDLR, MAP2K1, BMAL2, BICD1, SRCAP, SCEL, HSF2BP,
PRSS22, PTK2, VAPB, CD46, PPL, FRYL, REEP5, CYP1B1, NFS1, ARAP2, TRIP11, CPD, RAB5IF, ZNF419, ARTN, PCSK6, XPNPEP1, ERO1B, MB, MPV17, RPN2, GTF3C2, CDH1, OSBPL2, LRP10,
SLC7A11, ABCA11P, PIGG, PRSS8, B3GNT3, SMURF1, RBM47, FXYD5, RNF4, WDR26, PGD, RHOD, SC5D, FER1L4, LDHB, ZFPL1, GPRC5A, TTI1, BID, WBP11, GATAD1, UQCC1, NF1, KHNYN, DNM1L,
PANK3, SCNN1A, DLG2, TLR6, NR2F6, AKAP13, SORL1, ATG13, ITCH, ABLIM1, TRAF4, GOLT1B, LSR, DHX32, FBXL18, CKLF, DHX15, MTMR2, CAB39, RABGAP1L, PLEKHG6, RNF208, TMEM106B, GNE, ADGRF1,
FKBP2, CST6, PTHLH

Gene list: NCI H322M
